Organism: Xenopus laevis
Source: Alliance of Genome Resources disease annotations
Evidence codes: IEA electronic annotation

Associated genes (1):
- arl6.L (ARF like GTPase 6 L homeolog): implicated via orthology, IEA based on ARL6 (Hsa)

Disease: Bardet-Biedl syndrome 3
A Bardet-Biedl syndrome that has material basis in homozygous mutation in the ARL6 gene on chromosome 3q11.
Identifier: DOID:0110125
Synonyms: BBS3
Parent terms: is a Bardet-Biedl syndrome
